Organism: Homo sapiens
Source: DoRothEA, low-confidence levels D and E
Confidence scale: A (highest, curated) to E (lowest, predicted from motifs or co-expression)

Confidence E, positive mode of regulation (420):
AARSD1, ACKR4, ACSM4, ACTL8, ACVR2A, ADA2, ADAMTS5, ADAMTSL1, ADAR, ADGRG4, ADNP, ADPRH, AKAP3, ALDH8A1, AMOTL2, ANGPTL1, ANK2, ANO6, AOC1, ARHGAP28, ARHGAP29, ARHGEF2, ARHGEF7, ARLN, ATL3,
ATP10D, ATP13A5, ATP2C2, AURKC, AVEN, BAG6, BANF2, BARHL2, BRIP1, BUD23, C16orf89, C19orf53, C1orf198, CACNB4, CALHM5, CAPS2, CASK, CC2D2A, CCDC177, CCDC80, CCDC88A, CCL28, CCNJ, CCT3, CD40LG,
CDADC1, CDC14A, CDC42BPB, CDH7, CDK2AP1, CELA2B, CELF1, CENPM, CEP44, CHODL, CHUK, CLCA2, CLNK, CLUL1, CNGA1, CNOT11, CNTN6, COL18A1, COL3A1, COPS8, COX16, COX4I1, CPLANE1, CPVL, CRACR2A,
CREB5, CRHR1, CRYGN, CSDE1, CSNK1A1, CST7, CYP2W1, CYSLTR1, CZIB, DACT1, DBR1, DCAF16, DCAKD, DCTN4, DDX55, DENND2B, DGCR6L, DHX35, DIS3L2, DLAT, DLST, DNAH1, DNAJB2, DNAJC30, DOCK8,
DPF3, DST, DYDC2, DYRK4, E4F1, EDC4, EEF1A1, EHMT1, ELP3, EMC3, EMC8, EPB41L5, EPRS1, EXOC8, EYA4, EYS, F11, F11R, FAM181A, FAS, FAT4, FBXO42, FDCSP, FEZ2, FGD5,
FJX1, FKBP15, FRMD6, G6PD, GAS1, GAS2, GAS6, GDF7, GGCT, GINM1, GLIS3, GLUL, GNAT1, GNPTAB, GOLGA6L7, GON4L, GPATCH8, GPR101, GPR35, GRHL2, GRID2, GUCA2B, H3-5, H3C6, HBS1L,
HERC2, HIGD2A, HNMT, HNRNPR, HOXA10, HOXA5, HOXA7, HOXB3, HOXB5, HOXB8, ICE2, ID4, IFT88, IGSF3, IKBKG, INTS4, INTS7, IPO8, IQCF5, ITFG1, ITM2B, JAKMIP1, KANK1, KCNAB2, KCNB1,
KCNIP4, KCTD3, KDM6A, KDM7A, KIAA1328, KIAA1586, KIF1A, KRT1, KXD1, LARP4, LMBR1, LMO3, LRBA, LRP1B, LRRC8C, LRRK1, LYST, MACF1, MAP3K13, MAP3K4, MAPKAP1, MARCHF10, MBD3, MBD5, MED12,
MEF2A, METTL13, MGAT4D, MIDEAS, MLLT6, MPHOSPH9, MRPL51, MRPS18C, MTRNR2L5, MUSK, MYB, MYEF2, N4BP2L2, NAA60, NCAPD2, NCLN, NCR1, NDUFS3, NECAP1, NEK4, NEMP2, NGEF, NMD3, NMNAT3, NT5C,
NT5DC2, NUPR2, NUSAP1, NXT2, OIP5, OMG, OPLAH, OPN5, OR2T2, OR2T35, OR4D5, OR8B2, OR8S1, OR9I1, OXR1, PATJ, PCBP3, PCCA, PCF11, PDE10A, PGAM4, PGAP4, PHACTR3, PHF21B, PHKG2,
PHLDB2, PHYKPL, PIP4P1, PISD, PITHD1, PKHD1, PLAC1, PLEKHB2, PLEKHM1, PLET1, POLR2G, PPP1R11, PPWD1, PRDM6, PRELID2, PRH1, PROCR, PROM2, PRPF19, PRSS23, PSD4, PSEN2, PSPH, PSPN, PTK2B,
PTP4A1, PTPDC1, PTPRM, PYCR2, PYGO1, QDPR, RABGAP1L, RAD9A, RANBP3, RANBP9, RBM26, REPIN1, REPS2, REST, RFPL4A, RGS21, RIMKLA, RLBP1, RNF181, RPL5, RPP21, RPS12, RPS4Y1, SAMD12, SANBR,
SATB2, SCRN1, SDAD1, SEMA3C, SEMA6A, SH2D3C, SH3BP1, SHC1, SHOC2, SIM2, SIN3B, SLC1A3, SLC25A45, SLC27A2, SLC30A5, SLC31A1, SLC35E3, SLC35F1, SLC3A2, SLC9A6, SLITRK2, SMIM2, SMKR1, SMR3A, SMR3B,
SNAI3, SND1, SOX13, SPDL1, SPON1, SPRR2D, SPRR2F, SPTSSB, SRPRB, SRPX2, SRRM4, ST18, ST3GAL3, ST8SIA5, STIM1, STMND1, STX1B, SYT10, SYTL2, TAF7L, TANC2, TAS2R8, TBC1D4, TBX15, TCERG1,
TCF4, TEKT1, TEX11, TGIF1, THAP8, TIMM13, TJP2, TLR3, TMCC2, TMEM131L, TMEM169, TMEM170A, TMEM217, TMEM43, TNFSF10, TNRC6B, TOR1AIP2, TPP1, TPX2, TRIM21, TRIM44, TRPM8, TSACC, TSGA10, TSHZ2,
TSTD3P, TTC21B, TTI2, TTPA, TUBGCP5, TXNDC2, TYW5, U2SURP, UBE2U, UBR1, UBR4, UGT2B15, UGT2B17, UIMC1, USP28, USP44, USP54, VPS13A, VPS54, WDR62, WEE2, WFDC2, WWP2, XPNPEP2, XRN1,
YJU2, YJU2B, YLPM1, YTHDF2, ZC2HC1A, ZNF273, ZNF383, ZNF431, ZNF454, ZNF484, ZNF529, ZNF658, ZNF714, ZNF716, ZNF729, ZNF735, ZNF839, ZNF85, ZNF92, ZSWIM8

Transcription factor: HOXD12 (homeobox D12)
